Organism: Mus musculus
Source: Alliance of Genome Resources curated wild-type expression
Aspect: anatomical structure

Genes expressed here (6):
- Igf1r (insulin-like growth factor I receptor): (TS28, western) PMID:12101187
- Myh7: (TS24, RNA in situ) PMID:2211821
- Myl3 (myosin, light polypeptide 3): (TS24, RNA in situ) PMID:2211821
- Myl4 (myosin, light polypeptide 4): (TS24, RNA in situ) PMID:2211821
- Pitx2 (paired-like homeodomain transcription factor 2): (TS28, knock-in reporter) PMID:17166778
- Syp (synaptophysin): (TS28, immunohistochemistry) PMID:17576800; (TS27, immunohistochemistry) PMID:17576800

Further genes annotated to more specific terms (6):
- Musk
- Mymx (myomixer, myoblast fusion factor)
- Tmem14c (transmembrane protein 14C)
- Mettl21c (methyltransferase 21C, AARS1 lysine)
- Chrng (cholinergic receptor, nicotinic, gamma polypeptide)
- Pygm

Structure: gluteal muscle
Identifier: EMAPA:18186
Parent terms: is a pelvic girdle muscle; is a upper leg muscle
Child terms with annotated genes: gluteus maximus (5); quadratus femoris (1)
